ZNF140 (Homo sapiens): relations recorded in curated interaction databases

ZNF140 interacts with ARMC7 (IntAct/BioGRID) [PMID 32296183]; CABP2 (IntAct/BioGRID) [PMID 32296183]; CAND1 (IntAct/BioGRID) [PMID 21145461]; CEP70 (IntAct/BioGRID) [PMID 32296183]; CUL3 (BioGRID) [PMID 35563538]; MYC (BIND) [PMID 12808131]; SRPK2 (BioGRID) [PMID 26167880]; TEPSIN (IntAct) [PMID 32073997]; TRIM28 (BioGRID) [PMID 8769649]; WDR83 (IntAct/BioGRID) [PMID 26186194, 28514442, 33961781].